# MP:0020386 adipose tissue inflammation

Organism: Mus musculus
Source: Enrichr library MGI Mammalian Phenotype 2017
Set type: genes associated with a phenotype

Genes (9):
Prxl2a Agpat2 Scara5 Mc4r Osmr Col3a1 Ddit3 Trp53 Lepr
